# regulation of cellular response to very-low-density lipoprotein particle stimulus

Organism: Sus scrofa
Source: Gene Ontology annotations
Aspect: biological process
Evidence codes: IEA electronic annotation

Any process that modulates the frequency, rate or extent of cellular response to very-low-density lipoprotein particle stimulus.

Genes annotated directly (1):
- APOE (apolipoprotein E): involved in, IEA

Identifier: GO:1905890
Synonyms: regulation of cellular response to VLDL particle stimulus
Parent terms: is a regulation of response to stimulus; is a regulation of cellular process
Regulates: regulates cellular response to very-low-density lipoprotein particle stimulus
